Organism: Homo sapiens
Source: Enrichr library PFOCR Pathways 2023
Set type: genes read from a pathway figure of a published paper
Resource: https://pfocr.wikipathways.org/

Genes (9):
CDC42, RAC1, MMP9, GPX4, CDH1, BAX, MPO, CDH2, ZEB1

Set: PMC8065873 F3
Study: PMC8065873
